Organism: Homo sapiens
Source: DGIdb

Targets (4):
- HTR1A (5-hydroxytryptamine receptor 1A): inhibitor; GuideToPharmacology
- HTR2A (5-hydroxytryptamine receptor 2A): inhibitor; GuideToPharmacology
- HTR2C (5-hydroxytryptamine receptor 2C): inhibitor; GuideToPharmacology
- HTR7 (5-hydroxytryptamine receptor 7): inhibitor; GuideToPharmacology

Compound: CYAMEMAZINE
